Organism: Mus musculus
Source: DIANA-TarBase v9

Targets supported by HITS-CLIP (6):
- Ccdc126 (coiled-coil domain containing 126)
- Dnajb5 (DnaJ heat shock protein family (Hsp40) member B5)
- Eef1g (eukaryotic translation elongation factor 1 gamma)
- Egln3 (egl-9 family hypoxia-inducible factor 3)
- Npat (nuclear protein in the AT region)
- Socs1 (suppressor of cytokine signaling 1)

microRNA: mmu-miR-3083-5p
